COPII-coated vesicle cargo loading
Xenopus tropicalis, Gene Ontology annotations

The formation of a macromolecular complex between the COPII coat proteins and proteins and/or lipoproteins that are going to be transported by the COPII vesicle to the Golgi.

Identifier: GO:0090110
Synonyms: cargo loading into COPII vesicle; cargo loading into COPII-coated vesicle; cargo selection into COPII-coated vesicle
Parent terms: is a vesicle cargo loading; is a intracellular transport; part of COPII-coated vesicle budding
Aspect: biological process
Evidence codes: IBA biological aspect of ancestor; ISS sequence or structural similarity

Genes annotated directly (1):
- sec23a (Sec23 homolog A, COPII coat complex component): acts upstream of or within, ISS | involved in, IBA

Genes annotated directly: involved in, IBA (8):
sec24d, sec31b, sec24a, LOC100491292, sec24b, sec23b, sec31a, sec24c
